GO term: ruffle organization
Species: Mus musculus
Database: Gene Ontology annotations
Description: A process that is carried out at the cellular level which results in the assembly, arrangement of constituent parts, or disassembly of a ruffle, a projection at the leading edge of a crawling cell.
Identifier: GO:0031529
Synonyms: ruffle organisation
Parent terms: is a plasma membrane bounded cell projection organization
Child terms with annotated genes: ruffle assembly (14)
Aspect: biological process
Evidence codes: IEA electronic annotation; IMP mutant phenotype; ISO sequence orthology; ISS sequence or structural similarity

Genes annotated directly (14):
- Carmil1 (capping protein regulator and myosin 1 linker 1): involved in, ISS; IEA; ISO
- Ccl21a (C-C motif chemokine ligand 21 (serine)): involved in, ISS; ISO
- Ccl21b (C-C motif chemokine ligand 21B (leucine)): involved in, ISO
- Coro1b (coronin, actin binding protein 1B): involved in, IEA; ISO
- Csf1r (colony stimulating factor 1 receptor): involved in, IMP PMID:21610095
- Cyfip1 (cytoplasmic FMR1 interacting protein 1): involved in, ISS
- Lima1 (LIM domain and actin binding 1): involved in, IMP PMID:17875928; ISS; IEA; ISO
- Lpin1 (lipin 1): acts upstream of or within, IMP (occurs in adipocyte; occurs in inguinal fat pad) PMID:10438476
- Palld (palladin, cytoskeletal associated protein): involved in, ISO
- Plek (pleckstrin): involved in, IEA; ISO
- Plekha1 (pleckstrin homology domain containing A1): involved in, IEA; ISO
- Tcirg1 (T cell, immune regulator 1, ATPase, H+ transporting, lysosomal V0 protein A3): acts upstream of or within, IMP PMID:23908015
- Tpm1 (tropomyosin 1, alpha): involved in, ISO
- Wdr72 (WD repeat domain 72): acts upstream of or within, IMP PMID:35181734

Further genes annotated to more specific terms (14):
Aif1 Aif1l Arf6 Arhgef26 Bag4 Cspg4 Inpp5k Inppl1 Pdgfrb Pip5k1a Rac1 Sh3bp1 Snx10 Ston1
